Organism: Bos taurus
Source: Gene Ontology annotations
Aspect: cellular component
Evidence codes: IEA electronic annotation; ISS sequence or structural similarity

Genes annotated directly (1):
- CD79A (CD79a molecule): part of, ISS; IEA

GO term: IgM B cell receptor complex
An IgM immunoglobulin complex that is present in the plasma membrane of B cells and is composed of two identical immunoglobulin heavy chains of the IgM isotype and two identical immunoglobulin light chains and a signaling subunit, a heterodimer of the Ig-alpha and Ig-beta proteins.
Identifier: GO:0071755
Parent terms: is a B cell receptor complex; is a IgM immunoglobulin complex
